Organism: Danio rerio
Source: FishEnrichr library GO Biological Process 2018
Set type: genes annotated to a Gene Ontology biological process

Genes (11):
abcb7, atp6v0d1, fxn, hamp, htt, iscub, scara5, slc40a1, tfr1a, tfr1b, vma22

Gene set: cellular iron ion homeostasis (GO:0006879)
